MP_ABNORMAL_THORACIC_CAGE_MORPHOLOGY
Mus musculus, MSigDB 2026.2.Mm, Mammalian Phenotype Ontology

any structural anomaly of the bony and cartilaginous structure enclosing the thoracic cavity, consisting of the thoracic vertebrae, ribs, costal cartilages, and sternum

Exact source: MP:0004624

Members (466):
1700067K01Rik, 1700093K21Rik, 4933434E20Rik, A2ml1, Aasdh, Aass, Acan, Acvr1, Acvr2b, Adamts2, Adamts3, Adamts6, Adamtsl3, Adnp2, Alad, Alkbh1, Alox5, Amer1, Amn, Ankrd48, Ano6, Ap1b1, Arhgap10, Arid5b, Arih1,
Arl4d, Arl6, Arsb, Ash1l, Asxl2, Atp11a, Atp2c2, Atp7a, Atpaf2, Auh, Axin1, B9d2, Bmal1, Bmi1, Bmp2, Bmp4, Bmp5, Bmp6, Bmp7, Bmper, Bmpr1b, Bmpr2, Bpnt2, Brat1, Brca2,
Brd2, Brinp3, Btg2, Cacna1s, Camsap3, Cav1, Cbfb, Cbx2, Cbx5, Ccn2, Ccp110, Cdkn1c, Cdx1, Cdx2, Cdx4, Cebpb, Cep55, Cert1, Chrd, Chst11, Chsy1, Chtop, Chuk, Cilk1, Cir1,
Cnot3, Col11a1, Col1a1, Col27a1, Col2a1, Col4a2, Coro1c, Cpap, Cplane1, Crebbp, Crim1, Csmd1, Csrnp1, Cst6, Cxxc5, Cyp26a1, Cyp27b1, Dbn1, Dcaf15, Dchs1, Deaf1, Dennd5b, Derl2, Dgke, Dip2c,
Dlk1, Dll3, Dlx5, Dmp1, Dmrt2, Dnaaf4, Dnm3os, Dnmt3b, Dppa4, Dscc1, Dsg3, Duoxa2, Dusp4, Dvl2, Dvl3, Dym, Dync1li1, Dyrk2, E2f6, Eda, Efemp1, Efnb1, En1, Enpp1, Evc,
Evc2, Eya1, Fancc, Fat4, Fbn1, Fbn2, Fbrsl1, Fer, Fgf18, Fgf20, Fgf23, Fgf9, Fgfr1, Fgfr2, Fgfr3, Fgfrl1, Fhip1b, Fkbp8, Flna, Flnb, Foxc1, Foxc2, Foxh1, Fras1, Fshr,
Fst, Fstl1, Fut8, Fuz, Gars1, Gdf11, Gja1, Glce, Glg1, Gli2, Gli3, Gls2, Gnai3, Gpc3, Gpcpd1, Grhl2, Gsc, Gsdmc, Gsk3b, Gt(ROSA)26Sor, Gtf2ird1, Gulo, H13, Hagh, Hdac4,
Hells, Hes7, Hira, Hmbox1, Hoxa10, Hoxa11, Hoxa4, Hoxa5, Hoxa6, Hoxa9, Hoxb2, Hoxb4, Hoxb5, Hoxb6, Hoxb7, Hoxb8, Hoxb9, Hoxc10, Hoxc4, Hoxc6, Hoxc8, Hoxc9, Hoxd3, Hoxd4, Hoxd8,
Hps6, Hsd17b4, Hspg2, Idua, Ifit3, Ifitm5, Ift140, Ift25, Ift27, Ift80, Igf2, Igf2r, Ihh, Impa1, Inpp5e, Intu, Irf6, Itpk1, Jade2, Jarid2, Kat2a, Kat6a, Kdm3b, Kif7, Kl,
Klhl12, Klhl5, Kmt2a, Ky, Lage3, Lamp3, Lamtor4, Lasp1, Lbr, Lfng, Lmna, Lmnb1, Lmo4, Lncpint, Lrp6, Lrrk1, Ltbp3, Ltbp4, Map3k4, Marveld3, Mbtd1, Mdfi, Med31, Megf8, Meox1,
Mesp2, Mfsd1, Mgrn1, Mink1, Mir196a-1, Mks1, Mllt3, Morc2a, Mosmo, Mrap, Msgn1, Mtf2, Mtmr11, Mybphl, Myf5, Myf6, Myh10, Myh8, Myo6, Myog, Myoz1, Naa25, Nabp2, Nacc1, Ndc1,
Ndrg2, Nelfa, Nexmif, Nfe2, Nipbl, Nkx3-2, Nog, Npat, Npr2, Npr3, Nrarp, Nsun2, Nt5c3, Ntrk2, Nxn, Osbp, Osbpl8, Ostm1, Pah, Pan3, Pax1, Pcdha2, Pcdhb13, Pcgf2, Pcgf6,
Pcnt, Pcsk5, Pdgfra, Pds5a, Pds5b, Pgap1, Pgap4, Pgbd1, Pgbd5, Phc1, Phc2, Phex, Phf19, Phf20l1, Phka1, Phospho1, Pitx2, Pkdcc, Plek2, Pnn, Pnpt1, Pofut1, Polb, Polr1e, Postn,
Ppat, Ppib, Ppp5c, Prdm14, Prickle1, Prmt7, Prrx1, Psen1, Psip1, Psph, Ptch1, Pthlh, Ptk7, Ptp4a1, Rad54l2, Rai1, Rara, Rarg, Rgn, Ring1, Ripply2, Rnase6, Rnf113a1, Rnf135, Rnf2,
Ror2, Rpgrip1l, Rpl10a, Rpl38, Rps7, Rundc1, Runx2, Ryr1, Sacs, Safb, Sc5d, Schip1, Scmh1, Scube3, Sema3a, Serpine1, Setd1a, Setd5, Sf3b1, Sf3b4, Sgpl1, Sh3pxd2a, Sh3pxd2b, Shh, Sik3,
Six1, Slc13a4, Slc29a1, Slc30a2, Slc35a3, Slc36a1, Smad3, Smarcad1, Smchd1, Smg9, Smpd3, Snd1, Sox11, Sox5, Sox6, Sox9, Sp3, Sp7, Spns2, Spns3, Ssbp3, Sspo, St18, Stac3, Sulf1,
Sulf2, Sumf1, Suz12, T, Tab1, Tagln2, Tapt1, Tasp1, Tbx1, Tbx15, Tbx18, Tbx6, Tcf15, Tcof1, Tenm4, Tent5a, Tert, Tfap2a, Tgfa, Tgfb2, Tgfbr3, Tiparp, Tm9sf4, Tmem107, Tmem216,
Tmem8b, Tnf, Tnfsf14, Traf4, Trim16, Trip11, Trps1, Tshz1, Ttc21b, Tubgcp2, Tulp3, Tulp4, Twist1, Twsg1, Ubl7, Uchl4, Uncx, Upf3b, Vangl2, Vps33a, Vps33b, Vrtn, Wbp11, Wdr11, Wdr19,
Wdr35, Wfikkn1, Wiz, Wnt3a, Wnt5a, Wnt7a, Xylt1, Ypel2, Zbtb16, Zc3hc1, Zeb1, Zfand5, Zfp950, Zic3, Zmpste24, Zmynd11
